Organism: Rattus norvegicus
Source: Rat Genome Database disease ontology annotations
Evidence codes: ISO sequence orthology

Genes annotated directly (11):
- Ctla4 (cytotoxic T-lymphocyte-associated protein 4): ISO PMID:12022356
- Fcar (Fc alpha receptor): ISO PMID:22147912
- Il10 (interleukin 10): ISO PMID:11838849
- Igf1 (insulin-like growth factor 1): ISO PMID:2772560
- Cd40lg (CD40 ligand): ISO PMID:21411717
- Vtn (vitronectin): ISO PMID:12126637
- Thbd (thrombomodulin): ISO PMID:20156770
- Ccr5 (C-C motif chemokine receptor 5): ISO PMID:12858455
- Ccr3 (C-C motif chemokine receptor 3): ISO PMID:11529927; ISO PMID:12716450
- Prtn3 (proteinase 3): ISO from CTD PMID:25288799
- Cd36 (CD36 molecule): ISO PMID:21412229

Disease: granulomatosis with polyangiitis
An autoimmune disease that is characterized by necrotizing granulomatous inflammation of the upper and lower respiratory tract, glomerulonephritis, vasculitis, and the presence of antineutrophil cytoplasmatic autoantibodies (ANCAs) in patient sera, and is located in lung, located in kidney, located in skin resulting from an autoimmune attack by antineutrophil cytoplasmic antibodies against small and medium-size blood vessels.
Identifier: DOID:12132
Synonyms: necrotizing respiratory granulomatosis; Wegener's granulomatosis; Wegener's syndrome; Wegener granulomatosis; Wegener granulomatosis, formerly; WG
Parent terms: is a autoimmune disease of blood; is a interstitial lung disease; is a skin disease; is a kidney disease; is a Anti-Neutrophil Cytoplasmic Antibody-Associated Vasculitis
